Organism: Homo sapiens
Source: Enrichr library Jensen DISEASES
Set type: genes associated with a disease
Resource: http://diseases.jensenlab.org/

Genes (137):
ABCA12, ABCC9, ADAMTS20, ADCY8, ADGRV1, AFF2, ANK2, APC, APOB, ARID1A, ATM, ATP10A, ATRX, BACH1, BICD1, BRAF, CACNA1C, CDKN2A, CHD7, CLPTM1L, COL6A3, COL6A5, CRBN, CSMD1, CSMD2,
CSMD3, CTNNB1, DAB2, DAPK1, DCDC1, DCHS1, DCP1B, DELEC1, DMD, DNAH5, DNAH6, DNAH7, DNAH9, DOCK10, DOCK2, DPP6, DSCAM, DSCAML1, F8, FAM91A1, FAT1, FAT2, FAT3, FBN2, FBXW7,
FLG, FLNC, FOXQ1, GABRQ, GLI3, GNAS, GRID1, GTF2H1, H0Y573, HECTD4, HMCN1, IGFN1, IL17F, KLF12, KMT2C, KMT2D, KRAS, LAMA1, LDLRAD4, LOXHD1, LRP1, LRP1B, MAP2K4, MDGA2, MEN1,
MTUS2, MUC16, MUC4, MYCBP2, MYO1D, NALCN, NCKAP5, NDFIP2, NEB, NR5A2, NRXN3, OBSCN, PCDH15, PCDH9, PCDHA1, PCDHA5, PCLO, PEG3, PRB2, PREX2, PRKN, PRLHR, PRPSAP2, PTPRD, PXDN,
RIMS1, RNF149, RNF43, RYR1, RYR2, RYR3, SACS, SBF2, SCN5A, SF3B1, SHH, SLCO1C1, SLIT2, SMAD4, SMARCA4, SOX5, SPTA1, ST6GAL2, SYNE1, TAFA5, TENM2, TENM3, TFF1, TFRC, TGFBR2,
THSD7A, THSD7B, TNR, TP53, TTN, USH2A, VHL, VWF, XIRP2, ZFHX4, ZNF423, ZNF536

Gene set: Pancreatic cancer
